Organism: Homo sapiens
Source: Enrichr library UK Biobank GWAS v1
Set type: genes mapped to variants associated with a trait
Resource: https://www.ukbiobank.ac.uk/tag/gwas/

Genes (17):
- MIR9-1HG (MIR9-1 host gene)
- PRKN (parkin RBR E3 ubiquitin protein ligase)
- LCA5L (lebercilin LCA5 like)
- CDK6 (cyclin dependent kinase 6)
- FLRT2 (fibronectin leucine rich transmembrane protein 2)
- SLCO1A2 (solute carrier organic anion transporter family member 1A2)
- GPC3 (glypican 3)
- PRKCQ (protein kinase C theta)
- FBXO43 (F-box protein 43)
- CCNK (cyclin K)
- DMRTA1 (DMRT like family A1)
- GPR34 (G protein-coupled receptor 34)
- RYR3 (ryanodine receptor 3)
- CDC50CP (CDC50 family member C, pseudogene)
- ZNF608 (zinc finger protein 608)
- JAK2 (Janus kinase 2)
- SLC9A6 (solute carrier family 9 member A6)

Gene set: Inverse distance to the nearest road 24010 raw
